Phenotype: increased level of glucose-repressed gene mRNA during vegetative growth
Species: Schizosaccharomyces pombe
Database: PomBase single-locus phenotype annotations
Description: A cell phenotype observed in the vegetative growth phase of the life cycle in which the amount of one or more glucose-repressed mRNAs measured in a cell is higher than normal (i.e. higher than observed in wild-type cells). Glucose-repressed mRNAs are transcribed from genes whose transcription is negatively regulated when glucose is present.
Identifier: FYPO:0005279
Synonyms: increased level of cellular response to glucose starvation gene mRNA during vegetative growth; increased level of glucose depletion gene mRNA during vegetative growth; increased level of glucose deprivation gene mRNA during vegetative growth; increased level of glucose starvation gene mRNA during vegetative growth; increased level of glucose starvation gene RNA during vegetative growth; increased level of glucose starvation gene transcripts during vegetative growth
Parent terms: is a increased RNA level during vegetative growth

Genes whose perturbation gives this phenotype (5):
- git5 (G protein beta subunit Git5): git5delta (deletion, transcript expression level) PMID:11238401
- git11 (heterotrimeric G protein gamma subunit Git11): git11delta (deletion, transcript expression level) PMID:11238401
- hsp90 (Hsp90 chaperone): git10-201 (amino_acid_mutation, Not assayed or wild type, reporter gene assay) PMID:18430926
- gpa2 (heterotrimeric G protein alpha-2 subunit Gpa2): gpa2delta (deletion, transcript expression level) PMID:11238401
- cyr1 (adenylate cyclase): cyr1delta (deletion, cell growth assay) PMID:15189983
